# purine nucleotide catabolic process

Organism: Bos taurus
Source: Gene Ontology annotations
Aspect: biological process
Evidence codes: IEA electronic annotation

The chemical reactions and pathways resulting in the breakdown of a purine nucleotide, a compound consisting of nucleoside (a purine base linked to a deoxyribose or ribose sugar) esterified with a phosphate group at either the 3' or 5'-hydroxyl group of the sugar.

Genes annotated directly (2):
- DNPH1 (2'-deoxynucleoside 5'-phosphate N-hydrolase 1): involved in, IEA
- LOC132342133 (2'-deoxynucleoside 5'-phosphate N-hydrolase 1-like): involved in, IEA

Further genes annotated to more specific terms (55):
A0A3Q1MQJ9, ADA, ADPGK, ALDOA, ALDOB, ALDOC, AMPD3, BPGM, E1B959, ENO1, ENO2, ENO3, ENO4, GAPDH, GAPDHS, GCK, GDA, GPI, HINT1, HK1, HK2, HK3, HKDC1, HPRT1, LOC112447087,
NT5C1A, NT5C2, NT5E, NUDT12, NUDT16, NUDT17, NUDT18, PARP14, PDE2A, PDE4A, PDE4C, PDE5A, PDE8A, PDE8B, PDE9A, PFKFB2, PFKL, PFKM, PFKP, PGAM1, PGAM2, PGK1, PGK2, PKLR, PKM,
SAMHD1, SARM1, TPI1, UCP2, URAD

Identifier: GO:0006195
Synonyms: purine nucleotide breakdown; purine nucleotide catabolism; purine nucleotide degradation
Parent terms: is a purine nucleotide metabolic process; is a nucleotide catabolic process; is a purine-containing compound catabolic process
Child terms with annotated genes: NADP+ catabolic process (2); purine ribonucleotide catabolic process (49); purine deoxyribonucleotide catabolic process (7); NAD+ catabolic process (4)
